# Severe combined immunodeficiency due to LCK deficiency ORPHA:280142

Organism: Homo sapiens
Source: Enrichr library Orphanet Augmented 2021
Set type: genes associated with a disease
Resource: http://www.orphadata.org/

Genes (101):
ACAP1, ANTXRLP1, ARHGAP9, BTLA, C16orf54, CCR7, CD2, CD247, CD28, CD3D, CD3E, CD3G, CD40LG, CD48, CD5, CD52, CD6, CD69, CD7, CD79B, CD8B, CD96, CORO1A, CXCR3, CXorf65,
CYTIP, FCMR, GIMAP7, GNLY, GPR171, GPR174, GRAP2, GZMA, GZMB, GZMH, GZMK, GZMM, ICOS, IKZF1, IKZF3, IL2RB, IL2RG, ITGAL, ITK, JAK3, JAML, KLRB1, LAX1, LCK, LTB,
LY9, MAP4K1, MS4A1, MYO1G, NCR3, NKG7, NLRC3, P2RY10, PRF1, PSTPIP1, PTPRCAP, PYHIN1, RASAL3, RHOH, S1PR4, SASH3, SCML4, SELL, SEPTIN1, SH2D1A, SIRPG, SIT1, SKAP1, SLA2, SLAMF1,
SLAMF6, TBC1D10C, TBX21, THEMIS, TIGIT, TMC8, TRAC, TRAF3IP3, TRAT1, TRAV14DV4, TRAV17, TRAV19, TRAV21, TRAV29DV5, TRAV4, TRBC1, TRBC2, TRBV18, TRBV19, TRBV2, TRBV27, TRDC, TRGV10, UBASH3A, ZAP70,
ZNF831
